# 482 min post first-cleavage Ce

Organism: Caenorhabditis elegans
Source: WormBase development annotations

The time period encompassing the 482nd minute post first cleavage at 20 Centigrade with respect to Sulston's lineage tree.

Genes expressed at this stage: WBPaper00040986 (56):
alr-1, ama-1, attf-4, C25D7.10, C50F7.5, cdc-5L, ceh-16, ceh-21, ceh-41, ceh-43, ceh-6, cep-1, cnd-1, dhhc-10, die-1, dsl-1, egl-27, egl-5, elt-1, elt-6, eor-1, F21D5.9, fkh-4, gadr-1, ges-1,
glp-1, lin-26, lin-39, lsy-27, mab-5, madf-10, mnm-2, moe-3, myrf-2, nfyb-1, nhr-171, nhr-23, nhr-25, nhr-49, nhr-68, nhr-69, pal-1, pgp-3, pha-4, R144.3, rad-54.L2, rbm-26, saeg-2, sdz-28, sup-37,
swsn-7, tbx-8, tps-2, ttx-3, unc-130, zip-8

Identifier: WBls:0000593
Parent terms: is a occurrent; is a C. elegans life stage occurring during 2-fold embryo; part of 2-fold embryo Ce
